Disease: Dorfman-Chanarin disease
Species: Homo sapiens
Database: GenCC gene-disease validity submissions
Identifier: MONDO:0010155

Genes (1):
- ABHD5 (abhydrolase domain containing 5, lysophosphatidic acid acyltransferase): definitive (autosomal recessive, ClinGen) PMID:11590543 PMID:16679289; strong (autosomal recessive, Labcorp Genetics (formerly Invitae)) PMID:11590543 PMID:15967942; supportive (autosomal recessive, Orphanet) PMID:18606822; definitive (autosomal recessive, G2P) PMID:11590543; 1 more
